cellular response to insulin stimulus
Bos taurus, Gene Ontology annotations

Any process that results in a change in state or activity of a cell (in terms of movement, secretion, enzyme production, gene expression, etc.) as a result of an insulin stimulus. Insulin is a polypeptide hormone produced by the islets of Langerhans of the pancreas in mammals, and by the homologous organs of other organisms.

Identifier: GO:0032869
Parent terms: is a response to insulin; is a cellular response to peptide hormone stimulus
Child terms with annotated genes: insulin receptor signaling pathway (33); glucose import in response to insulin stimulus (4)
Aspect: biological process
Evidence codes: IBA biological aspect of ancestor; IDA direct assay; IEA electronic annotation; ISS sequence or structural similarity

Genes annotated directly (6):
- PCK1 (phosphoenolpyruvate carboxykinase 1): involved in, IEA; ISS; IBA
- MAPKAP1 (MAPK associated protein 1): involved in, ISS; IEA
- PIK3R1 (phosphoinositide-3-kinase regulatory subunit 1): involved in, ISS; IEA
- SLC2A4 (solute carrier family 2 member 4): involved in, IEA; IBA
- RPS6KB1 (ribosomal protein S6 kinase B1): involved in, IDA PMID:17459944; IBA
- PRKCI (protein kinase C iota): involved in, IBA; IEA

Genes annotated directly: involved in, IEA; ISS (4):
INHBB AKT1 GPLD1 PIK3R2

Genes annotated directly: involved in, IEA (19):
CPEB2 EPRS1 GOT1 HDAC9 INPP5K IRS1 IRS2 KAT2B MTOR OTOP1 PDPK1 PIK3CA POU4F2 RAB31 RB1 SYAP1 TBC1D4 TRIB3 USF1

Genes annotated directly: involved in, IBA (4):
- INSIG1 (insulin induced gene 1)
- INSIG2 (insulin induced gene 2)
- LPIN3 (lipin 3)
- PCK2 (phosphoenolpyruvate carboxykinase 2, mitochondrial)

Genes annotated directly: involved in, ISS (8):
SLC25A33 RAB13 PPARG ADIPOQ RAB8A SLC39A14 BGLAP FOXO1

Further genes annotated to more specific terms (27):
- SOCS7 (suppressor of cytokine signaling 7)
- GRB2 (growth factor receptor bound protein 2)
- MTCL2 (microtubule crosslinking factor 2)
- GSK3A (glycogen synthase kinase 3 alpha)
- ZDHHC7 (zinc finger DHHC-type palmitoyltransferase 7)
- HRAS (HRas proto-oncogene, GTPase)
- SHC1 (SHC adaptor protein 1)
- GSK3B (glycogen synthase kinase 3 beta)
- IGF1 (insulin like growth factor 1)
- RAF1 (Raf-1 proto-oncogene, serine/threonine kinase)
- IRS4 (insulin receptor substrate 4)
- INS (insulin)
- GRB14 (growth factor receptor bound protein 14)
- BCAR3 (BCAR3 adaptor protein, NSP family member)
- PDK2 (pyruvate dehydrogenase kinase 2)
- INSRR (insulin receptor related receptor)
- AKT2 (AKT serine/threonine kinase 2)
- FOXC2 (forkhead box C2)
- MAPK3 (mitogen-activated protein kinase 3)
- INSR (insulin receptor)
- SLC27A1 (solute carrier family 27 member 1)
- CAV2 (caveolin 2)
- PIK3R3 (phosphoinositide-3-kinase regulatory subunit 3)
- NDEL1 (nudE neurodevelopment protein 1 like 1)
- FER (FER tyrosine kinase)
- C2CD5 (C2 calcium dependent domain containing 5)
- IGF1R (insulin like growth factor 1 receptor)
